Organism: Xenopus tropicalis
Source: Gene Ontology annotations
Aspect: molecular function
Evidence codes: IEA electronic annotation

Genes annotated directly (1):
- smpd2 (sphingomyelin phosphodiesterase 2): enables, IEA

Further genes annotated to more specific terms (6):
- smpd1 (sphingomyelin phosphodiesterase 1)
- smpdl3b (sphingomyelin phosphodiesterase acid-like 3B)
- smpd5l (sphingomyelin phosphodiesterase 5-like)
- smpd4 (sphingomyelin phosphodiesterase 4)
- smpdl3a (sphingomyelin phosphodiesterase acid-like 3A)
- smpd3 (sphingomyelin phosphodiesterase 3)

GO term: sphingophospholipase activity
Catalysis of the hydrolysis of a sphingophospholipid.
Identifier: GO:0120570
Parent terms: is a phospholipase activity
Child terms with annotated genes: sphingomyelin phosphodiesterase activity (7)
